# PD232457

Organism: Homo sapiens
Source: Probes & Drugs

Targets (17):
- KMT2A (lysine methyltransferase 2A): biochemical pActivity 4.65
- RPL19A: biochemical pActivity 4.91
- TGR: biochemical pActivity 5.35
- HSF1 (heat shock transcription factor 1): cellular pActivity 5.17
- FBXO3 (F-box protein 3): biochemical pActivity 4.9
- NPSR1 (neuropeptide S receptor 1): biochemical pActivity 4.9
- PKM (pyruvate kinase M1/2): biochemical pActivity 4.45
- HSP90AA1 (heat shock protein 90 alpha family class A member 1): biochemical pActivity 5.83
- CAWG_05553: cellular pActivity 4.62
- KDM4E (lysine demethylase 4E): biochemical pActivity 4.45
- GLA (galactosidase alpha): biochemical pActivity 4.95
- PF3D7_1443900: biochemical pActivity 5.8
- RORC (RAR related orphan receptor C): biochemical pActivity 4.7
- MEN1 (menin 1): biochemical pActivity 4.65
- MITF (melanocyte inducing transcription factor): cellular pActivity 5.45
- FFP: biochemical pActivity 5.0
- HTT (huntingtin): biochemical pActivity 4.45
